Organism: Homo sapiens
Source: DisGeNET, curated associations
Class: Disease or Syndrome

Associated genes (13):
- GABRA1 (gamma-aminobutyric acid type A receptor subunit alpha1): score 0.51; CTD; 1 papers
- GABRG2 (gamma-aminobutyric acid type A receptor subunit gamma2): score 0.51; CTD; 1 papers
- GABRB1 (gamma-aminobutyric acid type A receptor subunit beta1): score 0.50; CTD; 1 papers
- NOS1 (nitric oxide synthase 1): score 0.50; CTD; 2 papers
- MAOA (monoamine oxidase A): score 0.31; CTD; 3 papers
- MAOB (monoamine oxidase B): score 0.31; CTD; 1 papers
- TNF (tumor necrosis factor): score 0.31; CTD; 2 papers
- TSPO (translocator protein): score 0.30; CTD; 2 papers
- GC (GC vitamin D binding protein): score 0.30; CTD; 1 papers
- GLUL (glutamate-ammonia ligase): score 0.30; CTD; 1 papers
- LTA (lymphotoxin alpha): score 0.30; CTD; 1 papers
- OPRM1 (opioid receptor mu 1): score 0.30; CTD; 1 papers
- PRKDC (protein kinase, DNA-activated, catalytic subunit): score 0.30; CTD; 1 papers

Disease: Hepatic Encephalopathy
UMLS: C0019151
